# GOMF_TESTOSTERONE_DEHYDROGENASE_NADPLUS_ACTIVITY

Organism: Homo sapiens
Source: MSigDB 2026.2.Hs, GO molecular function

testosterone dehydrogenase (NAD+) activity

Members (8):
- AKR1C4 (aldo-keto reductase family 1 member C4)
- HSD17B1 (hydroxysteroid 17-beta dehydrogenase 1)
- HSD17B6 (hydroxysteroid 17-beta dehydrogenase 6)
- DHRS9 (dehydrogenase/reductase 9)
- HSD17B10 (hydroxysteroid 17-beta dehydrogenase 10)
- HSD17B8 (hydroxysteroid 17-beta dehydrogenase 8)
- HSD17B2 (hydroxysteroid 17-beta dehydrogenase 2)
- AKR1C3 (aldo-keto reductase family 1 member C3)

Exact source: GO:0047035
